lipoprotein lipase activity
Bos taurus, Gene Ontology annotations

Catalysis of the reaction: triacylglycerol + H2O = diacylglycerol + a carboxylate, where the triacylglycerol is part of a lipoprotein. May also hydrolyze diacylglycerol and phospholipids present in lipoproteins.

Identifier: GO:0004465
Parent terms: is a triacylglycerol lipase activity
Aspect: molecular function
Evidence codes: IBA biological aspect of ancestor; IDA direct assay; IEA electronic annotation

Genes annotated directly (2):
- LIPG (lipase G, endothelial type): enables, IEA; IBA
- LPL (lipoprotein lipase): enables, IDA PMID:10727238; IDA PMID:18635818; IDA PMID:2885834; IDA (occurs in adipose tissue) PMID:4750859; 2 more

Genes annotated directly: enables, IBA (5):
PNLIPRP2 PNLIP PNLIPRP3 DAGLA LIPC
